Organism: Mus musculus
Source: MSigDB 2026.2.Mm, Mammalian Phenotype Ontology

Members (6):
Nr4a1, Morrbid, Pycr2, Ticam1, Stim1, Duoxa2

Gene list: MP_DECREASED_LY6C_LOW_MONOCYTE_NUMBER
decrease in the number of monocytes that express low levels of Ly6C and low MHC class II that represent a subset of patrolling monocytes
Exact source: MP:0013026
